Organism: Mus musculus
Source: miEAA, miRTarBase mature

microRNAs (4):
mmu-miR-29b-1-5p, mmu-miR-29a-3p, mmu-let-7b-5p, mmu-miR-149-5p

microRNA set: Pdgfrb
